microRNA set: NONMMUG002591
Species: Mus musculus
Database: miEAA, NPInter mature

microRNAs (5):
- mmu-miR-495-3p
- mmu-miR-668-3p
- mmu-miR-1192
- mmu-miR-187-3p
- mmu-miR-28a-5p
